Disease: autosomal dominant keratitis-ichthyosis-deafness syndrome
Species: Homo sapiens
Database: Rat Genome Database disease ontology annotations
Description: A syndrome characterized by congenital deafness, keratopachydermia and constrictions of fingers and toes that has material basis in heterozygous mutation in the GJB2 gene on chromosome 13q.
Identifier: DOID:0060871
Synonyms: AUTOSOMAL DOMINANT KERATITIS-ICHTHYOSIS-HEARING LOSS SYNDROME; autosomal dominant KID syndrome; keratitis, ichthyosis, and deafness (KID) syndrome; KID syndrome
Parent terms: is a autosomal dominant keratitis; is a Keratitis-Ichthyosis-Deafness Syndrome
Evidence codes: EXP inferred from experiment; IAGP association of genotype and phenotype; ISO sequence orthology; ISS sequence or structural similarity

Genes annotated directly (1):
- GJB2 (gap junction protein beta 2): EXP from CTD; IAGP from OMIM; IAGP from ClinVar PMID:10049954; 35 more
